Disease: Fliedner-Zweier syndrome
Species: Rattus norvegicus
Database: Rat Genome Database disease ontology annotations
Description: A syndromic intellectual disability characterized by variable manifestations including mild intellectual disability, seizures, behavioral abnormalities, and skeletal and structural anomalies that has material basis in heterozygous mutation in the SCAF4 gene on chromosome 21q22.
Identifier: DOID:0070653
Synonyms: FZS; SCAF4-related syndromic intellectual disability
Parent terms: is a autosomal dominant disease; is a syndromic intellectual disability
Evidence codes: ISO sequence orthology

Genes annotated directly (1):
- Scaf4 (SR-related CTD-associated factor 4): ISO from OMIM; ISO from ClinVar PMID:25741868
